Organism: Homo sapiens
Source: Gene Ontology annotations
Aspect: biological process
Evidence codes: IBA biological aspect of ancestor; IDA direct assay; IEA electronic annotation; IGI genetic interaction; IMP mutant phenotype; ISS sequence or structural similarity; TAS traceable author statement

Genes annotated directly (20):
- TAOK1 (TAO kinase 1): involved in, ISS PMID:18216281
- CYLD (CYLD lysine 63 deubiquitinase): involved in, IMP PMID:20194890
- MARK2 (microtubule affinity regulating kinase 2): involved in, IDA (regulates intermediate filament cytoskeleton organization) PMID:10542369
- FAM107A (family with sequence similarity 107 member A): involved in, IMP PMID:20543869
- EFNA5 (ephrin A5): involved in, IDA PMID:11870224
- PRKAA2 (protein kinase AMP-activated catalytic subunit alpha 2): involved in, ISS (part of cellular response to oxidative stress); IEA
- IFT54 (intraflagellar transport 54): involved in, IMP PMID:26487268; IBA; IEA
- SNCA (synuclein alpha): involved in, ISS
- BICD1 (BICD cargo adaptor 1): involved in, IGI with BICD2 PMID:17139249; IBA
- CAMSAP3 (calmodulin regulated spectrin associated protein family member 3): involved in, IMP PMID:19041755
- TRIM36 (tripartite motif containing 36): involved in, IMP PMID:28087737
- PRKACA (protein kinase cAMP-activated catalytic subunit alpha): involved in, IDA PMID:11029056
- EPHA3 (EPH receptor A3): involved in, IDA PMID:11870224
- GSK3B (glycogen synthase kinase 3 beta): involved in, ISS (occurs in axon; occurs in hippocampal neuron); IBA
- PRKAA1 (protein kinase AMP-activated catalytic subunit alpha 1): involved in, ISS (part of cellular response to oxidative stress); IEA
- BICD2 (BICD cargo adaptor 2): involved in, IGI with BICD1 PMID:17139249; IBA
- TPPP (tubulin polymerization promoting protein): involved in, IDA PMID:23093407
- MAPT (microtubule associated protein tau): involved in, IMP PMID:15147841; TAS (regulates axonal transport) PMID:28386764
- ROCK1 (Rho associated coiled-coil containing protein kinase 1): involved in, IDA PMID:23093407
- CDK2AP2 (cyclin dependent kinase 2 associated protein 2): involved in, ISS; IBA

Genes annotated directly: involved in, IBA (4):
MAP6D1, MAP6, GSK3A, MID1

Genes annotated directly: involved in, IEA (6):
- ATAT1 (alpha tubulin acetyltransferase 1)
- PAFAH1B1 (platelet activating factor acetylhydrolase 1b regulatory subunit 1)
- RHOA (ras homolog family member A)
- DIXDC1 (DIX domain containing 1)
- CEP70 (centrosomal protein 70)
- CDK5R1 (cyclin dependent kinase 5 regulatory subunit 1)

Further genes annotated to more specific terms (129):
- ABL1 (ABL proto-oncogene 1, non-receptor tyrosine kinase)
- AKAP9 (A-kinase anchoring protein 9)
- ANKRD53 (ankyrin repeat domain 53)
- APC (APC regulator of Wnt signaling pathway)
- APC2 (APC regulator of Wnt signaling pathway 2)
- ARHGEF2 (Rho/Rac guanine nucleotide exchange factor 2)
- ARHGEF7 (Rho guanine nucleotide exchange factor 7)
- ARL2 (ARF like GTPase 2)
- ATXN7 (ataxin 7)
- AURKB (aurora kinase B)
- BMERB1 (bMERB domain containing 1)
- BORA (BORA aurora kinase A activator)
- CAMSAP1 (calmodulin regulated spectrin associated protein 1)
- CAMSAP2 (calmodulin regulated spectrin associated protein family member 2)
- CAV3 (caveolin 3)
- CCSAP (centriole, cilia and spindle associated protein)
- CDH5 (cadherin 5)
- CDK5RAP2 (CDK5 regulatory subunit associated protein 2)
- CDKL5 (cyclin dependent kinase like 5)
- CEP97 (centrosomal protein 97)
- CHMP1A (charged multivesicular body protein 1A)
- CHMP1B (charged multivesicular body protein 1B)
- CHMP2A (charged multivesicular body protein 2A)
- CHMP2B (charged multivesicular body protein 2B)
- CHMP3 (charged multivesicular body protein 3)
- CHMP4A (charged multivesicular body protein 4A)
- CHMP4B (charged multivesicular body protein 4B)
- CHMP4BP1 (charged multivesicular body protein 4B pseudogene 1)
- CHMP4C (charged multivesicular body protein 4C)
- CHMP5 (charged multivesicular body protein 5)
- CHMP6 (charged multivesicular body protein 6)
- CHMP7 (charged multivesicular body protein 7)
- CIB1 (calcium and integrin binding 1)
- CKAP2 (cytoskeleton associated protein 2)
- CKAP5 (cytoskeleton associated protein 5)
- CLASP1 (cytoplasmic linker associated protein 1)
- CLASP2 (cytoplasmic linker associated protein 2)
- CLIP1 (CAP-Gly domain containing linker protein 1)
- CLIP3 (CAP-Gly domain containing linker protein 3)
- CLTC (clathrin heavy chain)
- CPAP (centrosome assembly and centriole elongation protein)
- DCTN1 (dynactin subunit 1)
- DRG1 (developmentally regulated GTP binding protein 1)
- DYNC1H1 (dynein cytoplasmic 1 heavy chain 1)
- DYRK1A (dual specificity tyrosine phosphorylation regulated kinase 1A)
- EML2 (EMAP like 2)
- EML3 (EMAP like 3)
- FES (FES proto-oncogene, tyrosine kinase)
- FGF13 (fibroblast growth factor 13)
- FKBP4 (FKBP prolyl isomerase 4)
- FSD1 (fibronectin type III and SPRY domain containing 1)
- GAS2L1 (growth arrest specific 2 like 1)
- GAS2L2 (growth arrest specific 2 like 2)
- GBA2 (glucosylceramidase beta 2)
- GIT1 (GIT ArfGAP 1)
- GNAI1 (G protein subunit alpha i1)
- GPSM2 (G protein signaling modulator 2)
- HAUS1 (HAUS augmin like complex subunit 1)
- HAUS2 (HAUS augmin like complex subunit 2)
- HAUS3 (HAUS augmin like complex subunit 3)
- HAUS4 (HAUS augmin like complex subunit 4)
- HAUS5 (HAUS augmin like complex subunit 5)
- HAUS6 (HAUS augmin like complex subunit 6)
- HAUS7 (HAUS augmin like complex subunit 7)
- HAUS8 (HAUS augmin like complex subunit 8)
- HDAC6 (histone deacetylase 6)
- HDGFL3 (HDGF like 3)
- HNRNPU (heterogeneous nuclear ribonucleoprotein U)
- HSPA1A (heat shock protein family A (Hsp70) member 1A)
- HSPA1B (heat shock protein family A (Hsp70) member 1B)
- INPP5J (inositol polyphosphate-5-phosphatase J)
- KATNB1 (katanin regulatory subunit B1)
- KIF21A (kinesin family member 21A)
- MAP1A (microtubule associated protein 1A)
- MAP1B (microtubule associated protein 1B)
- MAP1S (microtubule associated protein 1S)
- MAP2 (microtubule associated protein 2)
- MAP9 (microtubule associated protein 9)
- MAPK15 (mitogen-activated protein kinase 15)
- MAPRE1 (microtubule associated protein RP/EB family member 1)
- MAPRE2 (microtubule associated protein RP/EB family member 2)
- MAPRE3 (microtubule associated protein RP/EB family member 3)
- MECP2 (methyl-CpG binding protein 2)
- MID1IP1 (MID1 interacting protein 1)
- NAT9 (N-acetyltransferase 9)
- NAV3 (neuron navigator 3)
- NME7 (NME/NM23 family member 7)
- NUMA1 (nuclear mitotic apparatus protein 1)
- NUP62 (nucleoporin 62)
- OCLN (occludin)
- PAK1 (p21 (RAC1) activated kinase 1)
- PARP3 (poly(ADP-ribose) polymerase family member 3)
- PDE4DIP (phosphodiesterase 4D interacting protein)
- PLK1 (polo like kinase 1)
- PPP2CA (protein phosphatase 2 catalytic subunit alpha)
- PPP2CB (protein phosphatase 2 catalytic subunit beta)
- PRUNE1 (prune exopolyphosphatase 1)
- PSRC1 (proline and serine rich coiled-coil 1)
- RAE1 (ribonucleic acid export 1)
- RCC1 (regulator of chromosome condensation 1)
- RIPOR2 (RHO family interacting cell polarization regulator 2)
- RNF4 (ring finger protein 4)
- RPS3 (ribosomal protein S3)
- SASS6 (SAS-6 centriolar assembly protein)
- SENP6 (SUMO specific peptidase 6)
- SKA1 (spindle and kinetochore associated complex subunit 1)
- SKA2 (spindle and kinetochore associated complex subunit 2)
- SKA3 (spindle and kinetochore associated complex subunit 3)
- SLAIN1 (SLAIN family member 1)
- SLAIN2 (SLAIN family member 2)
- SPAG5 (sperm associated antigen 5)
- SPAST (spastin)
- SPEF1 (sperm flagellar and cilia associated 1)
- STIL (STIL centriolar assembly protein)
- STMN1 (stathmin 1)
- STMN2 (stathmin 2)
- STMN3 (stathmin 3)
- STMN4 (stathmin 4)
- STMND1 (stathmin domain containing 1)
- TACC3 (transforming acidic coiled-coil containing protein 3)
- TBCD (tubulin folding cofactor D)
- TOGARAM1 (TOG array regulator of axonemal microtubules 1)
- TPR (translocated promoter region, nuclear basket protein)
- TPX2 (TPX2 microtubule nucleation factor)
- TRIM54 (tripartite motif containing 54)
- TRPV4 (transient receptor potential cation channel subfamily V member 4)
- TTBK2 (tau tubulin kinase 2)
- TUBB4A (tubulin beta 4A class IVa)
- VPS4B (vacuolar protein sorting 4 homolog B)

GO term: regulation of microtubule cytoskeleton organization
Any process that modulates the frequency, rate or extent of the formation, arrangement of constituent parts, or disassembly of cytoskeletal structures comprising microtubules and their associated proteins.
Identifier: GO:0070507
Synonyms: regulation of microtubule cytoskeleton organisation; regulation of microtubule dynamics
Parent terms: is a regulation of microtubule-based process; is a regulation of cytoskeleton organization
Regulates: regulates microtubule cytoskeleton organization
Child terms with annotated genes: regulation of microtubule polymerization or depolymerization (94); regulation of spindle organization (48); regulation of microtubule anchoring at centrosome (1)
